Set: PMC8044433-mmc4.xlsx-Sheet1-Down In Microglia Nuclei
Species: Homo sapiens
Database: Enrichr library Rummagene signatures
Study: PMC8044433
Set type: gene sets mined from supplementary tables of open-access papers
Resource: https://rummagene.com/

Labelled down (237):
ACTB, AIF1, ALOX5AP, AMBRA1, APOC1, APOE, APOO, ARMC9, ATP5F1E, ATP5F1EP2, ATP5MC2, ATP6V0B, ATP6V0E1, B2M, BAIAP2L1, BTF3, BTG2, C1QA, C1QB, C1QC, CARMIL1, CCDC200, CCL18, CCL2, CCL3,
CCL3L1, CCL3L3, CCL4, CCL4L1, CCL4L2, CD14, CD37, CD63, CD68, CD74, CEBPB, CEBPD, CFL1, CHCHD3, COMMD6, CORO1A, COX4I1, CST3, CTSB, CYBA, DAPK1, DDIT4, DNAJB1, DUSP1, EEF1A1,
EEF1A1P5, EEF1B2, EEF1D, EEF2, EFCAB3, EIF1, FAU, FCER1G, FCGRT, FOLR2, FOLR3, FOS, FTH1, FTL, GADD45B, GGACT, GPR183, GPX4, GRN, GSTP1, H3-3A, H3-5, HCST, HERPUD1, HLA-DRA,
HLA-DRB1, HLA-DRB3, HLA-DRB4, HLA-DRB5, HMOX1, HNRNPA1, HNRNPA1L2, HNRNPA1L3, HSP90AA1, HSP90AA4P, HSPA1A, HSPA1B, HSPB1, IER2, IER3, ITM2B, JUN, JUNB, LAMTOR4, LAPTM4A, LAPTM5, LINGO1, LTC4S, MAMDC2, MARCKS,
MECOM, MT-ATP6, MT-CO1, MT-CO2, MT-CO3, MT-CYB, MT-ND2, MT-ND3, MT-ND4, MYL6, NACA, NBEAL1, NFKBIA, NHSL2, NINJ1, NPC2, OLFML3, OOEP, OTULINL, PDK4, PFDN5, PFN1, PLD4, PLEKHA6, PLEKHA7,
PNRC1, PSAP, PTMA, PYCARD, RAC1, RACK1, RGS1, RGS10, RHOB, RHOG, RNASE6, RPL10A, RPL11, RPL12, RPL13, RPL13A, RPL14, RPL15, RPL18, RPL18A, RPL19, RPL21, RPL23, RPL23A, RPL24,
RPL27, RPL27A, RPL28, RPL29, RPL3, RPL30, RPL31, RPL32, RPL34, RPL35A, RPL36, RPL36A, RPL36AL, RPL37, RPL37A, RPL37AP8, RPL38, RPL39, RPL4, RPL5, RPL6, RPL7, RPL7A, RPL8, RPLP0,
RPLP0P6, RPLP1, RPLP2, RPS11, RPS12, RPS13, RPS14, RPS15, RPS15A, RPS16, RPS17, RPS18, RPS19, RPS2, RPS20, RPS23, RPS24, RPS25, RPS26, RPS26P11, RPS27, RPS27A, RPS28, RPS29, RPS3,
RPS3A, RPS4X, RPS5, RPS6, RPS7, RPS8, RPS9, RPSA, RPSA2, S100A11, SAT1, SERF2, SIK3, SLC27A4, SLC47A1, SLC47A2, SPP1, SRGN, TEX14, TMSB10, TMSB4X, TOMM7, TPT1, TPT1P8, TREM2,
TSPO, TUBA1B, TXNRD1, TYROBP, UBA52, UBC, VSIR, XPO5, YBX1, ZFP36, ZFP36L1, ZFP36L2
